Organism: Homo sapiens
Source: Enrichr library Azimuth 2023
Set type: marker genes of a cell type
Resource: https://azimuth.hubmapconsortium.org/

Genes (9):
CD2, CSF1, GBP2, GBP5, IL23R, TNFRSF18, TNFRSF1B, TNFRSF25, TNFRSF4

Set: Tonsil-L2-T-helper
